Organism: Mus musculus
Source: miEAA, GO Annotations indirect mature

microRNAs (2):
mmu-miR-19b-3p, mmu-miR-301b-3p

microRNA set: NAD+ diphosphatase activity (GO:0000210)
